Organism: Drosophila melanogaster
Source: FlyBase signaling pathways

Negative regulators (5):
alph, cdi, RasGAP1, sl, Socs36E

Positive regulators (8):
- PDZ-GEF (PDZ domain-containing guanine nucleotide exchange factor)
- Src42A (Src oncogene at 42A)
- mask (multiple ankyrin repeats single KH domain)
- Rap1 (Rap1 GTPase)
- Dab (Disabled)
- Src64B (Src oncogene at 64B)
- Usp47 (Ubiquitin specific protease 47)
- spg (sponge)

Core components (17):
pnt, cnk, rl, dos, boss, ksr, ttk, csw, drk, sev, Dsor1, aop, Ras85D, Raf, Sos, sina, phyl

Pathway: Sevenless signaling pathway (SEVL)
Identifier: FBgg0000941
Child terms with annotated genes: Negative regulators of sevenless signaling pathway (SEVL-N) (5); Positive regulators of sevenless signaling pathway (SEVL-P) (8); Sevenless signaling pathway core components (SEVL-C) (17)
